BBSome-mediated cargo-targeting to cilium
Rattus norvegicus, Reactome, Enrichment Map gene sets

Identifier: 10186445
Note: members projected from human orthologs

Genes (13):
- Arl6 (ARF like GTPase 6)
- Bbs1 (Bardet-Biedl syndrome 1)
- Bbs2 (Bardet-Biedl syndrome 2)
- Bbs4 (Bardet-Biedl syndrome 4)
- Bbs5 (Bardet-Biedl syndrome 5)
- Bbs7 (Bardet-Biedl syndrome 7)
- Bbs9 (Bardet-Biedl syndrome 9)
- Lztfl1 (leucine zipper transcription factor-like 1)
- Mchr1 (melanin-concentrating hormone receptor 1)
- Rab3ip (RAB3A interacting protein)
- Smo (smoothened, frizzled class receptor)
- Sstr3 (somatostatin receptor 3)
- Ttc8 (tetratricopeptide repeat domain 8)
